Organism: Schizosaccharomyces pombe
Source: PomBase single-locus phenotype annotations

Genes whose perturbation gives this phenotype (3):
- tdp1 (tyrosyl-DNA phosphodiesterase 1): tdp1delta (deletion, microscopy) PMID:19197239
- mis4 (adherin Mis4): mis4-450 (amino_acid_mutation, Not assayed or wild type, microscopy) PMID:39916665
- dcr1 (dicer): dcr1delta (deletion, microscopy) PMID:27738016

Phenotype: increased number of Rad52 foci during G0 to G1 transition
A cell phenotype observed when the cell undergoes transition from G0 phase to G1 in which the number of sites at which the protein Rad52 (also called Rad22) accumulates is greater than normal.
Identifier: FYPO:0004710
Synonyms: increased number of Rad22 foci during G0 to G1 transition; increased number of Rad52 foci during cell cycle re-entry; increased number of Rad52 foci during cell quiescence to G1 transition; increased number of Rad52 foci during exit from cell quiescence; increased number of Rad52 foci during quiescence to G1 transition; increased number of Rad52 foci during recovery from quiescence
Parent terms: is a increased number of Rad52 foci
